Organism: Saccharomyces cerevisiae S288C
Source: Saccharomyces Genome Database phenotype annotations

Genes whose perturbation gives this phenotype (2):
- DLS1 (Dls1p): null, large-scale survey PMID:10407277
- SIR2 (NAD-dependent histone deacetylase SIR2): reduction of function, classical genetics PMID:27085841

Phenotype: resistance to chemicals: increased (diethyl maleate)
Parent terms: is a resistance to chemicals: increased
